SCRT1 (scratch family transcriptional repressor 1)
Homo sapiens, ChEA3, ARCHS4 co-expression library

Content: the 300 genes whose expression follows the factor's most closely across public RNA-seq samples

Co-expressed genes (300):
UNCX ELAVL3 ROBO3 ASIC1 MAP6 NHLH1 APC2 SCAMP5 LINGO1 BRSK1 KLHL35 STMN3 CNTN2 FNDC5 GDI1 BRSK2 NRXN2 RIMS3 CNIH2 RAB3A NYAP1 KIF5C SLC8A2 ATP1A3 CLIP3
RUNDC3A LHX1 SYP PRRT2 CELF3 MAPK8IP2 KCNQ2 LRRC4B NDRG4 DNM1 MAPK8IP1 CPLX2 CACNG7 GPC2 SEPTIN3 CEND1 SYN1 PALM TTBK1 LMTK3 CPLX1 STX1B FAM131B DIRAS1 KIF1A
DLG4 CTXN1 SCRT2 TMEM151B STXBP1 RAB6B CA11 FAIM2 JPH4 PACSIN1 PHYHIP SV2A SNCB GRIN1 KIF5A B3GAT1 KCNJ9 PRKCG TPPP CELF5 NEFM IQSEC3 APLP1 KNDC1 SLC17A7
LHX5 ASPNAT GABRD INA CDK5R2 DUSP8 PSD BSN MAPT PNMA8B TMEM59L KIF3C SYNGR1 SRRM3 CALM3 CADM3 JPH3 ADGRL1 APBB1 CLSTN3 GNAO1 LYNX1 MAP3K10 MDGA1 FAM219A
EPB41L1 SEZ6L2 PDZD4 PPFIA3 PRKAR1B NCS1 PPP2R2C MGAT5B SLC6A17 LGI3 SPTBN2 NPTXR PIANP MAP1A SLC12A5 EVI5L KCNJ4 UNC5A FBXL16 SNPH MAPK8IP3 NCDN TAGLN3 RPH3A CAMK2A
NACAD MGAT3 SULT4A1 DPYSL4 SRCIN1 FAM171A2 CAMK2N2 REEP2 GABBR1 PPP2R5B OLFM1 CLSTN1 CNTNAP1 ADGRB2 HAPLN4 RBFOX3 HCN2 MAPRE3 FAM163B CAMK2B GRIK5 NMNAT2 HRH3 PHF21B STMN4
TUBB4A MAP1B PKD1 CASKIN1 ATCAY KIAA0513 TTC9B NFASC ACAP3 ENO2 TMEM121B KLC2 PHF24 NGEF PPFIA4 BASP1 UNC13A VAMP2 SEPTIN5 ARHGEF4 SCN2B MYT1 ADAM11 HPCAL4 SLC22A17
AGAP3 GDAP1L1 AGAP2 PIP5K1C KCNA2 NLGN2 NCAM1 MTURN KCNT1 TMEM151A DTX3 NRGN GNG3 SBK1 ADGRB1 CTNND2 DDN CAMK2N1 STMN2 SNAP91 NAPB CDH22 HPCA KCNC1 DLGAP3
CACNB3 CADM4 ADCY1 PDXP THRA CARMIL3 CELSR3 TAFA5 GPR162 EBF3 SYT5 DIRAS2 ASPHD1 PRR36 MAPK11 ATP2B3 INSM1 GDF1 SPTBN4 PCBP4 SSBP3 CAMKK2 FBLL1 CCDC106 CAMKV
ANKRD13B CACNB1 RBFOX1 ZNF358 DYNLL2 SLC25A23 ATP6V1G2 TP53INP2 ARHGDIG IQSEC2 SHC2 BEGAIN RGMB MCF2L SYNGR3 CTIF PI4KA RIMS4 LHX2 GAS7 RPS15AP38 APBA2 CNTFR NKAIN1 CDK5R1
CRTC1 ARHGEF9 APBA1 ABCA2 VSTM2L CPNE9 CAMKK1 AGAP1 NSG2 TMEM179 MEX3A ARHGEF25 ELAVL4 PTPN5 PITPNM3 CORO2B DNAJB2 LMTK1 ANO8 RAB15 SYN2 CASTOR3P YWHAG WNK2 MATCAP1
ARHGAP33 B4GALNT4 CHST1 GALNT9 LRP3 DDAH2 GALNT17 IDS SCN1B PRRT1 SHANK1 DCTN1 KCNH3 FBXO41 MTSS2 TOM1L2 NUMBL MEGF8 CAMTA2 KCNS1 DOCK3 SMIM10L2A KCNN1 L1CAM CHRNB2
